GO term: CAAX-protein geranylgeranyltransferase activity
Species: Mus musculus
Database: Gene Ontology annotations
Description: Catalysis of the reaction: geranylgeranyl diphosphate + protein-cysteine = S-geranylgeranyl-protein + diphosphate. This reaction is the formation of a thioether linkage between the C-1 atom of the geranylgeranyl group and a cysteine residue fourth from the C-terminus of the protein. The protein substrates have the C-terminal sequence CA1A2X, where the terminal residue, X, is preferably leucine and A2 should not be aromatic. Known substrates include most g-subunits of heterotrimeric G proteins and Ras-related GTPases such as members of the Ras and Rac/Rho families.
Identifier: GO:0004662
Synonyms: geranylgeranyl-diphosphate:protein-cysteine geranyltransferase activity; geranylgeranyltransferase type I activity; GGTase-I activity; GGTaseI activity
Parent terms: is a protein geranylgeranyltransferase activity
Aspect: molecular function
Evidence codes: IBA biological aspect of ancestor; IEA electronic annotation; IMP mutant phenotype; ISO sequence orthology; ISS sequence or structural similarity

Genes annotated directly (2):
- Fnta (farnesyltransferase, CAAX box, alpha): contributes to, IMP PMID:29406266; IMP PMID:33098528; IBA; ISO | enables, IEA
- Pggt1b (protein geranylgeranyltransferase type I, beta subunit): contributes to, IMP PMID:29406266; IMP PMID:33098528; IBA; ISO | enables, IEA; ISS; ISO
